Organism: Homo sapiens
Source: MSigDB 2026.2.Hs, Human Phenotype Ontology

Members (76):
- ALG2 (ALG2 alpha-1,3/1,6-mannosyltransferase)
- ASAH1 (N-acylsphingosine amidohydrolase 1)
- B3GALT6 (beta-1,3-galactosyltransferase 6)
- BRAF (B-Raf proto-oncogene, serine/threonine kinase)
- C1R (complement C1r)
- C1S (complement C1s)
- CAMTA1 (calmodulin binding transcription activator 1)
- CBL (Cbl proto-oncogene)
- CDK10 (cyclin dependent kinase 10)
- CNKSR2 (connector enhancer of kinase suppressor of Ras 2)
- COL12A1 (collagen type XII alpha 1 chain)
- COL13A1 (collagen type XIII alpha 1 chain)
- COL1A1 (collagen type I alpha 1 chain)
- COL1A2 (collagen type I alpha 2 chain)
- COL3A1 (collagen type III alpha 1 chain)
- COL5A1 (collagen type V alpha 1 chain)
- COL6A1 (collagen type VI alpha 1 chain)
- COL6A2 (collagen type VI alpha 2 chain)
- COL6A3 (collagen type VI alpha 3 chain)
- COMP (cartilage oligomeric matrix protein)
- CRELD1 (CRELD disulfide isomerase 1)
- CSGALNACT1 (chondroitin sulfate N-acetylgalactosaminyltransferase 1)
- ECEL1 (endothelin converting enzyme like 1)
- EMILIN1 (elastin microfibril interfacer 1)
- ERI1 (exoribonuclease 1)
- ESAM (endothelial cell adhesion molecule)
- FBN1 (fibrillin 1)
- FGD1 (FYVE, RhoGEF and PH domain containing 1)
- FKBP14 (FKBP prolyl isomerase 14)
- GNB2 (G protein subunit beta 2)
- GON4L (gon-4 like)
- GORAB (golgin, RAB6 interacting)
- GTPBP2 (GTP binding protein 2)
- HDAC4 (histone deacetylase 4)
- HIVEP2 (HIVEP zinc finger 2)
- HRAS (HRas proto-oncogene, GTPase)
- HYAL1 (hyaluronidase 1)
- IFITM5 (interferon induced transmembrane protein 5)
- KCNH1 (potassium voltage-gated channel subfamily H member 1)
- KLHL20 (kelch like family member 20)
- KMT2A (lysine methyltransferase 2A)
- KRAS (KRas proto-oncogene, GTPase)
- LMX1B (LIM homeobox transcription factor 1 beta)
- MAP2K1 (mitogen-activated protein kinase kinase 1)
- MAP2K2 (mitogen-activated protein kinase kinase 2)
- MED12 (mediator complex subunit 12)
- MOCS3 (molybdenum cofactor synthesis 3)
- NFASC (neurofascin)
- NLRP1 (NLR family pyrin domain containing 1)
- OTUD6B (OTU deubiquitinase 6B)
- P4HTM (prolyl 4-hydroxylase, transmembrane)
- PIGG (phosphatidylinositol glycan anchor biosynthesis class G (EMM blood group))
- PKDCC (protein kinase domain containing, cytoplasmic)
- PLAA (phospholipase A2 activating protein)
- PLOD1 (procollagen-lysine,2-oxoglutarate 5-dioxygenase 1)
- PPIB (peptidylprolyl isomerase B)
- PROKR2 (prokineticin receptor 2)
- PRR12 (proline rich 12)
- PTDSS1 (phosphatidylserine synthase 1)
- PUF60 (poly(U) binding splicing factor 60)
- PYCR2 (pyrroline-5-carboxylate reductase 2)
- PYROXD1 (pyridine nucleotide-disulphide oxidoreductase domain 1)
- RAB3GAP2 (RAB3 GTPase activating non-catalytic protein subunit 2)
- RNF13 (ring finger protein 13)
- RPS6KA3 (ribosomal protein S6 kinase A3)
- RSPRY1 (ring finger and SPRY domain containing 1)
- SLC13A1 (solute carrier family 13 member 1)
- SMS (spermine synthase)
- SON (SON DNA and RNA binding protein)
- SP7 (Sp7 transcription factor)
- SPART (spartin)
- TMCO1 (transmembrane and coiled-coil domains 1)
- TRPV4 (transient receptor potential cation channel subfamily V member 4)
- USP9X (ubiquitin specific peptidase 9 X-linked)
- YY1 (YY1 transcription factor)
- ZFX (zinc finger protein X-linked)

Gene set: HP_SMALL_JOINT_HYPERMOBILITY
Small joint hypermobility. The capability that a small joint (or a group of joints) has to move, passively and/or actively, beyond normal limits along physiological axes. Small joints include metacarpophalangeal joints, proximal interphalangeal joints, \nsecond to fifth metatarsophalangeal joints, and wrists. []
Exact source: HP:0430046
